Organism: Drosophila melanogaster
Source: FlyBase gene groups

Members (3):
- Septin4 (Septin 4)
- Septin5 (Septin 5)
- pnut (peanut)

Gene group: Sep4-sep5-pnut septin complex (SEPT-C45P)
Identifier: FBgg0002069
Parent terms: subgroup of Septin complexes (SEPT-C)
